Term: gastric cell line
Species: Homo sapiens
Database: TISSUES (Jensen lab), knowledge channel; confidence from 1 to 5
Identifier: BTO:0001088
Child terms with annotated genes: gastric cancer cell line (15)
Aspect: BrendaTissueOBO

Genes annotated directly: confidence 4, UniProtKB-RC (15):
BRI3 CNPY2 EMCN LGALS3 NAA15 PLAAT4 PPHLN1 PQBP1 PRSS1 RARRES2 RRP7A TACC1 TMCO1 UBE2E3 VMA12
